Organism: Rattus norvegicus
Source: Gene Ontology annotations
Aspect: molecular function
Evidence codes: IDA direct assay; ISO sequence orthology

Genes annotated directly (3):
- Gabra1 (gamma-aminobutyric acid type A receptor subunit alpha 1): enables, IDA PMID:1346133; IDA PMID:2166916
- Gabra6 (gamma-aminobutyric acid type A receptor subunit alpha6): enables, IDA PMID:2166916
- Htt (huntingtin): enables, ISO

GO term: diazepam binding
Binding to diazepam, one of the most widely used benzodiazepine drugs. It is used as an anti-anxiety-hypnotic agent and has the proprietary name Valium.
Identifier: GO:0050809
Synonyms: Valium binding
Parent terms: is a binding
